Organism: Aspergillus nidulans FGSC A4
Source: Gene Ontology annotations
Aspect: molecular function
Evidence codes: IEA electronic annotation

Genes annotated directly (1):
- ANIA_08872 (uncharacterized protein): enables, IEA

GO term: AMP deaminase activity
Catalysis of the reaction: AMP + H2O = IMP + NH4+.
Identifier: GO:0003876
Synonyms: adenylate deaminase reaction
Parent terms: is a adenosine-phosphate deaminase activity
